Organism: Saccharomyces cerevisiae S288C
Source: Gene Ontology annotations
Aspect: molecular function
Evidence codes: IBA biological aspect of ancestor; IEA electronic annotation; IGI genetic interaction; IMP mutant phenotype

Genes annotated directly (2):
- DAK2: enables, IGI with DAK1 PMID:12401799; IMP PMID:12401799; IEA; IBA
- DAK1: enables, IGI with DAK2 PMID:12401799; IMP PMID:12401799; IEA; IBA

GO term: glycerone kinase activity
Catalysis of the reaction: ATP + glycerone = ADP + glycerone phosphate + 2 H+.
Identifier: GO:0004371
Parent terms: is a kinase activity; is a phosphotransferase activity, alcohol group as acceptor
